# medium-chain fatty acyl-CoA dehydrogenase activity

Organism: Xenopus laevis
Source: Gene Ontology annotations
Aspect: molecular function
Evidence codes: IEA electronic annotation

Catalysis of the reaction: a medium-chain 2,3-saturated fatty acyl-CoA + H+ + oxidized [electron-transfer flavoprotein] = a medium-chain trans-(2E)-enoyl-CoA + reduced [electron-transfer flavoprotein]. A medium-chain fatty acid has an aliphatic tail containing 6 to 12 carbons.

Genes annotated directly (2):
- acadm.L (acyl-CoA dehydrogenase medium chain L homeolog): enables, IEA
- acadm.S (acyl-CoA dehydrogenase medium chain S homeolog): enables, IEA

Identifier: GO:0070991
Synonyms: MCAD activity
Parent terms: is a acyl-CoA dehydrogenase activity
